microRNA set: ZDHHC17
Species: Homo sapiens
Database: miEAA, NPInter precursor

microRNAs (3):
hsa-mir-181d, hsa-mir-451a, hsa-mir-148b
